Organism: Homo sapiens
Source: Harmonizome dataset Reactome Pathways 2024
Set type: pathway
Association: protein-pathway associations from curated pathways
Measurement: association by literature curation

Genes (25):
- IFNA6 (interferon alpha 6)
- JAK1 (Janus kinase 1)
- IFNA1 (interferon alpha 1)
- SOCS1 (suppressor of cytokine signaling 1)
- IFNA14 (interferon alpha 14)
- STAT1 (signal transducer and activator of transcription 1)
- TYK2 (tyrosine kinase 2)
- IFNA17 (interferon alpha 17)
- IFNA16 (interferon alpha 16)
- IFNB1 (interferon beta 1)
- IFNA10 (interferon alpha 10)
- IFNA4 (interferon alpha 4)
- PTPN6 (protein tyrosine phosphatase non-receptor type 6)
- IFNAR1 (interferon alpha and beta receptor subunit 1)
- IFNA5 (interferon alpha 5)
- IFNA2 (interferon alpha 2)
- PTPN11 (protein tyrosine phosphatase non-receptor type 11)
- PTPN1 (protein tyrosine phosphatase non-receptor type 1)
- IFNA7 (interferon alpha 7)
- SOCS3 (suppressor of cytokine signaling 3)
- IFNA21 (interferon alpha 21)
- USP18 (ubiquitin specific peptidase 18)
- STAT2 (signal transducer and activator of transcription 2)
- IFNA8 (interferon alpha 8)
- IFNAR2 (interferon alpha and beta receptor subunit 2)

Set: Regulation of IFNA/IFNB signaling
Link: https://reactome.org/PathwayBrowser/#/R-HSA-912694
